# Beta-n-acetylhexosaminidases (GH20)

Organism: Drosophila melanogaster
Source: FlyBase gene groups

Members (4):
CG7985 fdl Hexo1 Hexo2

Identifier: FBgg0000856
Parent terms: subgroup of O-glycosyl hydrolases (OGH)
